Phenotype: increased pancreatic beta cell number
Species: Mus musculus
Database: Mouse Genome Informatics, Mammalian Phenotype annotations of single-gene genotypes
Description: greater than normal number of the cells of the pancreas that secrete insulin
Identifier: MP:0003645
Parent terms: is a abnormal pancreatic beta cell number

Genes whose perturbation gives this phenotype (16):
- Atxn2 (ataxin 2): Atxn2<tm1.1Aub>/Atxn2<tm1.1Aub> PMID:18250099
- Brd2 (bromodomain containing 2): Brd2<Gt(RRT234)Byg>/Brd2<+> PMID:19883376
- Cdk4 (cyclin dependent kinase 4): Cdk4<tm1.1Bbd>/Cdk4<tm1.1Bbd> PMID:10319860; Cdk4<tm1.1Bbd>/Cdk4<+> PMID:10319860
- Pik3ca (phosphatidylinositol-4,5-bisphosphate 3-kinase catalytic subunit alpha): Pik3ca<tm1Bvan>/Pik3ca<+> PMID:16625210
- Fstl3 (follistatin-like 3): Fstl3<tm1Alsc>/Fstl3<tm1Alsc> PMID:17229845
- Ins1 (insulin I): Ins1<tm1Jja>/Ins1<tm1Jja> PMID:11272179
- Cadm1 (cell adhesion molecule 1): Cadm1<tm1.2Brd>/Cadm1<tm1.2Brd> PMID:24361012
- Ins2 (insulin II): Ins2<tm1Jja>/Ins2<tm1Jja> PMID:11272179
- Sidt2 (SID1 transmembrane family, member 2): Sidt2<tm1.1Hzha>/Sidt2<tm1.1Hzha> PMID:23776622
- Agpat2 (1-acylglycerol-3-phosphate O-acyltransferase 2): Agpat2<Gt(OST438470)Lex>/Agpat2<Gt(OST438470)Lex> PMID:21051554
- Men1 (multiple endocrine neoplasia 1): Men1<tm1Mmey>/Men1<+> PMID:16195383
- Lep (leptin): Lep<ob>/Lep<ob> PMID:12136396; Lep<ob>/Lep<ob> PMID:6393185
- Lepr (leptin receptor): Lepr<db-3J>/Lepr<db-3J> PMID:6993269; Lepr<db>/Lepr<db> PMID:12136396
- Arx (aristaless related homeobox): Arx<tm1Pgr>/Y PMID:14561778
- Osmr (oncostatin M receptor): Osmr<tm1Mtan>/Osmr<tm1Mtan> PMID:24695736
- Pgr (progesterone receptor): Pgr<tm1Bwo>/Pgr<tm1Bwo> PMID:12438645
